PMC6547541-13059 2019 1713 MOESM2 ESM.xlsx-Betw DN-Unnamed 19
Homo sapiens, Enrichr library Rummagene signatures

Study: PMC6547541
Set type: gene sets mined from supplementary tables of open-access papers
Resource: https://rummagene.com/

Labelled down (380):
MYD88, SFRP5, TRPV4, ETS1, TCIRG1, SFPQ, PRLR, HAP1, C4B, CX3CL1, E2F3, HSPA8, SYNPO, NEUROD1, GRIN2A, RALY, THUMPD3, SKP1, MNT, NOSTRIN, CHN1, JUP, DDX11L8, SYT13, PRSS3,
MED15, TBL1Y, TRIM32, GSPT1, PTPN9, ESYT1, ZBTB7A, CDH13, MECP2, CCNH, OLFM1, CHST1, TICAM1, TMEM203, FZD2, ESR1, SRCAP, TRIM26, HIF1A, SNRNP70, SIRT7, SNURF, SMAD1, NEK4, HEYL,
ATP6V1B2, COX7A2L, GTF2IRD1, HNRNPR, ZNF710, NOTCH3, MAGED2, NFKB2, CTNNA2, EIF4G1, ELK3, LMO4, GGNBP2, IRAK1, MATR3, NFYC, NUCLEOLIN, TUBB4A, TRAF7, TCIM, ERF, C4B_2, SCRT2, EXOSC5, ESRP2,
FARSA, SMARCC1, TXNL1, SSB, TADA3, SLC22A16, INPPL1, DNAJC1, BMP5, HNRNPCL1, REL, FDX1, ATF5, USP11, PIM1, PIR, IRF5, PNRC1, FRMD8, PLA2G10, DDX25, PLCB4, RPS2, PPRC1, HSBP1,
CAMK1D, TAPBP, NUP85, HIRA, TCF3, MCM3, BCL3, CCNE1, DACH2, YDJC, ZBTB42, SRPK1, TANK, TRIM9, C4A, DPP6, SAFB2, CDC6, RBPMS2, WWC1, EBPL, SELENOT, S1PR3, PRSS1, RBM15B,
DDX12P, MORF4L2, PAWR, HSF1, ZNF469, NCOA4, NSG2, SHROOM3, NR1H4, NSD3, BCAR1, PRKAR1A, PIEZO1, IRF7, HNRNPUL1, BAX, EIF4E2, UBAP2, CBX4, RUNX1, PSMB10, IFITM3, RAB2A, RNF25, GHSR,
PGD, FEV, RELA, TAF11, YWHAQ, HNRNPC, LBH, ESRRA, PSMD7, GMCL2, NR1H2, CAVIN1, NME2, TRIM25, SEMA3E, CTHRC1, MAN2B1, TACO1, PIH1D1, IMP3, PYHIN1, SLC4A2, ZNF598, SMO, RUVBL2,
SREBF2, RPS23, MED1, RNF144A, GLO1, COL9A2, TAF6, POLDIP3, EIF4H, TRADD, TP53INP2, UBA7, DIDO1, TTLL3, CDC37, TGIF2, NME1-NME2, NFKBIB, MYBBP1A, SIGMAR1, SMARCB1, ATP6AP2, GRB2, CDK9, TM9SF1,
ZNF444, DDX5, SPOP, FKBP8, RAB11B, E2F1, PRSS2, GTF2H4, MGP, POLR2A, BUD23, DLK1, LAMA2, SUPT4H1, SMAD6, WDR5, PRRX1, CTNND1, MPZL1, E2F7, MUC1, LEPR, MTA2, ZNF667, ZNF593,
FHL3, SLC12A7, RBM39, CCT2, PSMD3, SRSF9, BTG2, PPM1G, C1QTNF1, PRDM16, RASD1, ZNF592, POLD1, TNIP1, TRIM31, SNCA, SZT2, TAGLN3, TFE3, NFE2L2, NR5A2, CTNNBIP1, FRMD8P1, GATA2, VPS72,
OTUD7B, PTPN22, SKIC2, XRCC6, HNRNPCL2, DNM2, MKNK2, PKHD1, INSM1, LMNA, NUP88, H1-2, HEPACAM2, CAMK1, ERBB2, F2RL1, SMG5, PBX1, SPPL3, HMGA1, ZP1, TRIM38, RAB27A, PRSS3P2, SNRPN,
ZNF219, HNRNPCL4, MAN1B1, MMP11, ZMIZ2, YAP1, SLC6A17, NRM, MSX2, ZNF205, PRKRA, RAB6A, YLPM1, GMCL1, PINK1, DDX11, CTDSP1, ZC3H12A, NME2P1, POLR2H, PSMD2, SSU72, SLC9A1, MYO1C, NFKBIL1,
RNF40, POU6F2, CNBP, SOD2, KARS1, MED31, YTHDF2, MNDA, MED12, KCNS3, ZNF704, MYT1L, KHSRP, SMARCA4, CLCN6, KCNA3, ZBED6, ENC1, LSM14A, MAP3K5, SMARCD1, PARP10, RBM14, SDF4, PCSK1,
IARS1, MICAL2, KIAA0232, TTYH3, SAP18, TBL1X, SAFB, HCFC1, IGF2, ZNF207, TGIF1, IFITM1, HGS, DVL3, SIX2, SDF2, RAB6C, CRK, WDR1, RBM14-RBM4, C6, USP16, CAMK2B, CDX2, SEPHS2,
RAB6D, TMEM45B, MPV17L2, CHMP1A, NPNT, ETHE1, JUN, RALA, BCL6, CDC34, RTF1, HNRNPAB, CAST, SNX6, CA10, THOC5, LUC7L2, MMP2, HAMP, POLD4, KCNH1, ZBTB45, RHOG, ZNF524, MRTFA,
PRRC2A, PIP4P2, LDHA, COMMD7, SAV1
